Organism: Homo sapiens
Source: Harmonizome dataset GeneSigDB Published Gene Signatures
Set type: PubMedID
Association: gene-PubMedID associations by PubMedID of publication reporting gene signature
Measurement: association by data aggregation

Genes (70):
ARHGAP29, ASPM, AURKA, BIRC5, BUB1, CADM3, CAPN11, CCBE1, CCNB1, CCNB2, CDC25B, CDC25C, CDCA5, CDK1, CENPF, CENPH, CENPK, CENPN, CEP55, CKAP2, CKS2, COL12A1, COL4A2, CXCL1, DEPDC1,
DLC1, DLGAP5, DNAJC9, FBN2, FIRRM, FZD2, GCNT1, HMGB2, KIF20B, KIF23, KIF2C, KPNA2, LOX, MAD2L1, MELK, MIS18A, MKI67, NCAPG, NDC1, NDC80, NUF2, NUP155, POLQ, PRC1, PTTG1,
PTTG2, QSOX1, RACGAP1, RFC4, SIPA1, SMC2, SMC3, SOD2, SPAG5, SSRP1, STMN1, SULT1E1, TCERG1, TNPO1, TOP2A, TPX2, UBE2S, VRK1, WDR35, ZWINT

Gene set: 17150101-TableS1a
Study: PMID:17150101
Link: http://genesigdb.org/genesigdb/signaturedetail.jsp?signatureId=17150101-TableS1a
